# Wt1 (WT1 transcription factor) (part 4 of 4)

Organism: Mus musculus
Source: UniBind robust binding sites
Method: ChIP-seq peaks with a well-placed motif match, within 1000 bases of a transcription start site; from most of the collection's experiments

Genes with a site, most supported first, continued:
Zfp704, Pag1, Chmp4c, Snx16, Lrrcc1, E2f5, Rbis, Mtfr1, Gyg1, Pld1, Sec62, ENSMUSG00000097786, ENSMUSG00000102369, Phc3, Cldn11, Pik3ca, Gnb4, Actl6a, Dcun1d1, ENSMUSG00000085655, Zfp267, Trpc3, Bltp1, Cetn4, Bbs12,
Gm43439, Gm12564, Spry1, Gm42922, Ankrd50, Larp1b, ENSMUSG00000103843, Pabpc4l, Pcdh18, Naa15, Gm38200, Gm38000, Maml3, Gm20402, Gm30292, Lhfpl6, Gm42901, Nhlrc3, Proser1, Exosc8, Alg5, Spart, Gm42511, Tsc22d2, Selenot,
Erich6, Med12l, Gm43570, Gm24382, Miso1, Slc33a1, Ssr3, ENSMUSG00000048916, Lekr1, Gm37776, Lxn, Ift80, Smc4, Trim59, Nmd3, Gm37685, Fstl5, 4921511C10Rik, Rapgef2, 6430573P05Rik, Mnd1, Trim2, Rps3a1, Gm37933, Lrba,
Cd1d1, Gm37855, Etv3, Arhgef11, ENSMUSG00000093230, Hdgf, Mettl25b, Isg20l2, Naxe, 1700113A16Rik, Smg5, Gm37584, Mir1905, Syt11, Clk2, Scamp3, Mtx1, Mir92b, Dpm3, Efna1, ENSMUSG00000086389, Efna4, ENSMUSG00000097004, Adam15, Dcst2,
Shc1, Pbxip1, Pmvk, Il6ra, Gm42809, Atp8b2, Rab13, Crtc2, Slc27a3, Chtop, S100a4, Sprr2i, S100a10, Them4, Rorc, Mrpl9, Oaz3, Snx27, Pip5k1a, Vps72, Cers2, ENSMUSG00000093424, Arnt, Rps10-ps1, Ensa,
Ciart, Aph1a, Anp32e, Plekho1, Sf3b4, ENSMUSG00000097204, Bola1, H2ac21, H2ac20, Gm15444, ENSMUSG00000106431, H4c14, Gm38227, Txnip, Polr3gl, Lix1l, Ankrd35, Prkab2, Pde4dip, Notch2, Tbx15, Trim45, Igsf3, Gm42941, Slc22a15,
Csde1, Nras, Dennd2c, Trim33, Dclre1b, Ap4b1, Gm43064, Phtf1, Phtf1os, Lrig2, ENSMUSG00000105659, Slc16a1, Rhoc, Cttnbp2nl, Rap1a, Dennd2d, Lamtor5, Rbm15, Kcnc4, Strip1, ENSMUSG00000078604, Ahcyl1, Csf1, Ampd2, Gm12500,
Gnai3, Gm12524, Cyb561d1, Stxbp3, Eeig2, Slc25a24, Gm19391, Prmt6, ENSMUSG00000105509, Col11a1, Dph5, A930005H10Rik, Extl2, Slc30a7, Sass6, Trmt13, Agl, Rwdd3, Tlcd4, F3, Gm43823, Arhgap29, Gclm, Dnttip2, ENSMUSG00000106562,
Pde5a, Gm10959, Mettl14, Neurog2, Ap1ar, Gm43653, Enpep, Sec24b, Gm42449, Hadh, Dkk2, Ints12, Gstcd, Ppa2, Gm43254, Cenpe, Manba, Dnajb14, Lamtor3, Gm43689, Dapp1, 1110002E22Rik, Gm5105, Trmt10a, Mttp,
Adh5, Metap1, Gm43725, Eif4e, Rap1gds1, Bmpr1b, Pdlim5, Kyat3, Gtf2b, Pkn2, 9530052C20Rik, Gm43646, Gm43445, Odf2l, Znhit6, Ddah1, Lpar3, Spata1, Gng5, Rpf1, Prkacb, Gm43573, Nexn, Zzz3, Ak5,
Pigk, Acadm, Cryz, Tyw3, Erich3, Lrriq3, Fpgt, Negr1, ENSMUSG00000085084, Zranb2, ENSMUSG00000105834, Ankrd13c, Srsf11, Wls, Rab2a, Chd7, Asph, ENSMUSG00000092724, Plekhf2, Trp53inp1, Esrp1, Virma, Gem, Runx1t1, Tmem64,
Cpne3, Wwp1, Ttpa, Ggh, Pnisr, Coq3, Faxc, Pou3f2, Ufl1, ENSMUSG00000087049, Mdn1, Lyrm2, Cnr1, Akirin2, Slc35a1, Zfp292, Gm12371, Rigi, Tzmp1, Ndufb6, Aptx, B4galt1, Aqp3, Dcaf12, Ubap1,
Rpp25l, Galt, Vcp, Unc13b, Ccdc107, Rmrp, ENSMUSG00000087142, Npr2, ENSMUSG00000092675, Fam221b, Tmem8b, Hrct1, Reck, Glipr2, Rnf38, Grhpr, Polr1e, Fbxo10, Dcaf10, Slc25a51, Gm22055, Gm12411, ENSMUSG00000085876, Tdrd7, Tmod1,
Foxe1, ENSMUSG00000087383, Tbc1d2, Anks6, Col15a1, ENSMUSG00000087500, Nr4a3, Tex10, Msantd3, Tmeff1, Pgap4, Smc2, Smc2os, Nipsnap3b, Lexis1, Tmem38b, Rad23b, Ctnnal1, ENSMUSG00000085654, Pakap, Txn1, Ecpas, Ptgr1, ENSMUSG00000092345, Ugcg,
Inip, Slc31a1, Fkbp15, Hdhd3, Alad, Gm11209, Rgs3, Zfp618, Whrn, Tnfsf15, Tnc, Kdm4c, ENSMUSG00000085482, Dmac1, Ccdc171, Cntln, Rraga, Plin2, Acer2, Focad, Mtap, Cdkn2a, Cdkn2b, Tusc1, Mysm1,
ENSMUSG00000086251, Hook1, 9530080O11Rik, Nfia, Patj, Dock7, Gm12681, Alg6, Pgm1, Gm12702, Ror1, ENSMUSG00000073789, Jak1, E130102H24Rik, Ak4, Dnajc6, Slc35d1, Oma1, Prkaa2, Usp24, Cimap2, Ttc4, Fam151a, Acot11, Tmem59,
Tceanc2, Glis1, ENSMUSG00000092723, Magoh, Czib, Cpt2, Podn, Scp2, Zyg11b, Gpx7, Txndc12, 8030443G20Rik, Mir761, Ttc39a, Ttc39aos1, Gm28864, ENSMUSG00000085323, Foxd2, Foxd2os, Foxe3, Cmpk1, Efcab14, Mknk1, Faah, Lurap1,
ENSMUSG00000028700, Gpbp1l1, Ccdc17, C530005A16Rik, Nasp, Tesk2, Mutyh, Toe1, Zswim5, Urod, Hectd3, Dynlt4, Btbd19, Plk3, Rps8, Gm26330, Snord55, B4galt2, Gm12841, Hyi, Elovl1, Tmem125, Ebna1bp2, Cfap57, Zfp691,
Svbp, P3h1, AU022252, Ybx1, Ppcs, Zmynd12, Frg2f1, Hivep3, Foxo6, Exo5, Zfp69, Smap2, Rlf, Mycl, Nt5c1a, Pabpc4, Macf1, Mycbp, Fhl3, Gnl2, Meaf6, Gm12932, 2610028E06Rik, Mnmip1, Trappc3,
Tekt2, Ago3, Ago1, Ago4, 5730409E04Rik, Sfpq, Zmym1, Zmym6, Smim12, Gja4, CK137956, Zscan20, Tlr12, Phc2, Fndc5, Nhsl3, ENSMUSG00000082468, Bsdc1, Ccdc28b, Txlna, Tmem39b, Adgrb2, Zcchc17, Snrnp40, Nkain1,
Sdc3, Srsf4, Gmeb1, Rab42, Trnau1ap, Snora73a, Snora73b, Snhg3, Med18, Sesn2, Gm12981, Atp5if1, Ppp1r8, Wasf2, ENSMUSG00000089298, Gpr3, Cd164l2, Tmem222, Tent5b, Nudc, Zdhhc18, Pigv, Rps6ka1, Dhdds, Cep85,
Zfp593, Pdik1l, Pafah2, Paqr7, Mtfr1l, Selenon, Man1c1, Rsrp1, Syf2, Rcan3, Stpg1, Nipal3, Ifnlr1, Pnrc2, Hmgcl, Lypla2, Eloa, Id3, Asap3, Tcea3, Hnrnpr, Ephb2, 1700037C06Rik, Gm13001, ENSMUSG00000092848,
ENSMUSG00000093294, Cdc42, Hspg2, Eif4g3, ENSMUSG00000078519, Kif17, Pink1, ENSMUSG00000098364, Mul1, Camk2n1, Pla2g2e, Tmco4, Micos10, Capzb, Akr7a5, Slc66a1, Gm21969, Klhdc7a, Mir2139, ENSMUSG00000086159, Rcc2, Padi2, Sdhb, Atp13a2, Crocc,
Szrd1, ENSMUSG00000103366, Epha2, Ddi2, Dnajc16, Casp9, Efhd2, Gm29367, ENSMUSG00000085922, Fhad1, Tmem51, Tmem51os1, Pramel12, Mfn2, 2510039O18Rik, Mthfr, ENSMUSG00000094320, Fbxo44, Fbxo2, Mtor, Tardbp, Casz1, ENSMUSG00000086606, Cenps, Kif1b,
Ube4b, Lzic, Nmnat1, Clstn1, Slc25a33, Gpr157, Eno1, Errfi1, 1700045H11Rik, Per3, Vamp3, Dnajc11, Klhl21, Nol9, Plekhg5, Tnfrsf25, Acot7, Nphp4, A430005L14Rik, Wrap73, Tprg1l, Arhgef16, Ttc34, Pank4, Pex10,
Ski, Prkcz, Gabrd, ENSMUSG00000082429, Slc35e2, Mmp23, Fndc10, Ssu72, Vwa1, Dvl1, Acap3, Pusl1, Ube2j2, Sdf4, B3galt6, AW011738, Noc2l, Pex1, Rbm48, Gatad1, Krit1, Ankib1, Akap9, Cyp51, Cdk14,
Cldn12, Steap1, Dbf4, Slc25a40, Rundc3b, Crot, ENSMUSG00000099209, Gm37153, Tmem243, Dmtf1, Pclo, Speer4cos, Phtf2, Tmem60, Gsap, Fam185a, Ccdc146, Armc10, Fbxl13, Napepld, Pmpcb, Psmc2, Dnajc2, Orc5, 6030443J06Rik,
Gm43566, Klhl7, Kcnh2, Asic3, Asb10, Abcf2, Nub1, Galnt11, ENSMUSG00000054116, Gm43141, Dpp6, Insig1, Gm26608, En2, Rbm33, Rnf32, Lmbr1, ENSMUSG00000097561, Ube3c, Tmem214, Agbl5, Ost4, Khk, Abhd1, Tcf23,
Slc5a6, Atraid, Mpv17, ENSMUSG00000101678, Gtf3c2, Zfp513, Ppm1g, Nrbp1, Gm9970, Gm43809, Rbks, Babam2, Gm43852, Depdc5, Ywhah, Fam53a, ENSMUSG00000097271, Nsd2, Nelfa, Nicol1, Rnf4, Gm43457, Htt, Rgs12, Cpz,
Afap1, Sorcs2, Grpel1, 2210406O10Rik, D5Ertd579e, Mrfap1, Wfs1, ENSMUSG00000057290, Nsg1, Zbtb49, Lyar, Wdr1, Zfp518b, Hs3st1, Rab28, Gm43020, Fbxl5, Gm43182, Gm43184, Ldb2, Qdpr, Lap3, Dhx15, 9230114K14Rik, C130083M11Rik,
Lgi2, Zcchc4, Anapc4, Sel1l3, Tbc1d19, Pgm2, C030018K13Rik, Gm3716, ENSMUSG00000093029, Klhl5, Ugdh, Ube2k, Pds5a, Gm43004, Gm43790, Slc30a9, Gnpda2, Gabrb1, ENSMUSG00000105489, Tec, Fryl, ENSMUSG00000107087, Ociad1, Sgcb, Gm43799,
Usp46, Snora26, Dancr, Gm43416, Rasl11b, Chic2, Kdr, Tmem165, Clock, Gm7467, Nmu, Aasdh, Spmap2l, ENSMUSG00000085858, Polr2b, Noa1, Gm34728, Gm42673, Ythdc1, Mob1b, Dck, Slc4a4, Cox18, Cxcl1, Parm1,
ENSMUSG00000096726, Nup54, Ccdc158, Ccng2, Anxa3, Gm43147, Gm9484, Paqr3, Prdm8, ENSMUSG00000045238, Fgf5, Gm17092, Sec31a, Abraxas1, Gm43514, ENSMUSG00000105097, 9430085M18Rik, Cds1, Gm43272, 1700016H13Rik, ENSMUSG00000097877, Pkd2, Thoc2l, Zfp326, Zfp644,
Gm28039, Glmn, Rpap2, Rpl5, Dipk1a, ENSMUSG00000072769, Tmem271rt, Slc49a3, Pcgf3, Fgfrl1, Plcxd1, Chfr, Pole, Pxmp2, Fbrsl1, Gm42596, Ddx51, Noc4l, Pus1, Ttc28, Pitpnb, ENSMUSG00000099219, Gm27680, Mn1, E130006D01Rik,
ENSMUSG00000105376, Srrd, Hps4, 1700034G24Rik, Mir7230, Cmklr1, Alkbh2, Kctd10, Ube3b, Tchp, Git2, Gm57857, ENSMUSG00000086054, Hnf1aos2, Hnf1a, Unc119b, Rnf10, Triap1, Gatc, ENSMUSG00000081282, Pxn, ENSMUSG00000086849, Rplp0, Gcn1, Prkab1,
Suds3, ENSMUSG00000086047, Vsig10, ENSMUSG00000072688, Fbxo21, ENSMUSG00000088085, Tesc, Gm42545, Fbxw8, Med13l, Drc10, Tpcn1, Ddx54, Rita1, Gm42930, Ptpn11, Trafd1, Gm42020, Naa25, Tmem116, Erp29, Aldh2, Gm42879, Sh2b3, Ppp1cc,
Hvcn1, Tctn1, Pptc7, Vps29, Rad9b, Atp2a2, P2rx7, P2rx4, Camkk2, Gm43684, Orai1, ENSMUSG00000106555, Tmem120b, Rhof, Gm38102, Setd1b, ENSMUSG00000087336, Clip1, Gm43797, Gm42651, Kntc1, Rsrc2, Denr, Abcb9, Arl6ip4,
Cdk2ap1, Gm37415, Kmt5a, Rilpl1, Gm43034, Tmed2, Ddx55, Gtf2h3, Eif2b1, Ncor2, Scarb1, Bri3bp, Aacs, Ran, Nipsnap2, Psph, Cct6a, Chchd2l2, Vkorc1l1, Tpst1, Kctd7, Galnt17, Castor2, Gm15627, Gtf2i,
Clip2, Gm42884, Eif4h, Limk1, Eln, ENSMUSG00000107318, Abhd11, Gm43372, Gm25492, Bud23, Dnajc30, Vps37d, Baz1b, Hip1, Rhbdd2, Por, Tmem120a, Styxl1, Mdh2, Hspb1, Ywhag, Polr2j, Prkrip1, Sh2b2, Serpine1,
Trim56, Ache, Gm42456, Mir8116, Srrt, Slc12a9, Ephb4, Gnb2, Epo, ENSMUSG00000090873, Irs3, Agfg2, Ppp1r35, Zscan21, Cops6, Ap4m1, Mcm7, Cnpy4, Taf6, Trappc14, 6330418K02Rik, Prkar1b, Dnaaf5, ENSMUSG00000086873, Sun1,
Chlsn, Micall2, Mafk, Snx8, Eif3b, Ttyh3, Brat1, Foxk1, Wipi2, Rnf216, Zfp316, BC030343, Zfp853, Kdelr2, Gm20635, Rac1, Usp42, ENSMUSG00000097287, Trrap, Smurf1, Arpc1a, Rnf6, 4930573C15Rik, ENSMUSG00000104845, Rpl21,
Gtf3a, Lnx2, Polr1d, Rps10-ps4, Pan3, Slc7a1, Katnal1, Medag, B3glct, Gm43450, N4bp2l1, N4bp2l2, Kl, ENSMUSG00000097321, Rfc3, Gm42642, Casd1, Pdk4, Dync1i1, Slc25a13, Dlx5, Sdhaf3, Gm26774, C1galt1, Rpa3,
Umad1, Gm45062, Phf14, Tmem168, Foxp2, Tes, Gm15473, Capza2, ENSMUSG00000098570, Cttnbp2, Lsm8, ENSMUSG00000106874, Ing3, Ndufa5, Asb15, Pot1a, Grm8, Zfp800, Gcc1, Rbm28, Prrt4, Calu, Ccdc136, ENSMUSG00000092956, Atp6v1f,
Irf5, Tnpo3, Strip2, Smkr-ps, Ube2h, 1700095J07Rik, Zc3hc1, Klhdc10, Tmem209, Ssmem1, ENSMUSG00000099073, Gm44296, Copg2, ENSMUSG00000085321, Klf14, Mkln1, Mkln1os, Exoc4, Slc35b4, Wdr91, Nup205, Stmp1, D630045J12Rik, Klrg2, Kdm7a,
Gm49041, Slc37a3, Mkrn1, Gm10244, Dennd2a, Adck2, Ndufb2, Gm16272, Braf, Dennd11, Ssbp1, Mgam, Ephb6, Gm44284, Epha1, Tcaf1, Arhgef5, Gm44731, Ezh2, Zfp786, Zfp777, ENSMUSG00000092928, Zfp746, Tmem176a, Tmem176b,
Gm44764, Malsu1, Tra2a, Fam221a, Cycs, 5430402O13Rik, Gm6559, Snx10, ENSMUSG00000085412, Hoxa3, Gm28308, Hoxa7, Hoxa10, Evx1, Evx1os, Tax1bp1, Gm43966, ENSMUSG00000108081, Scrn1, Mturn, Gm28402, Mindy4, Aqp1, Gm22493, Pde1c,
Fkbp9, Nt5c3, Vmn1r4, Ppm1k, Pyurf, Abcg2, Fam13a, Tigd2, Grid2, ENSMUSG00000108242, Gadd45a, E230016M11Rik, Serbp1, Igkv8-31, Igkv8-28, Igkv6-20, Igkv8-18, Gm1070, Gm44175, Rnf103, Immt, Gm44771, Polr1a, Ptcd3, Usp39,
Vamp5, Ggcx, Sh2d6, Tgoln1, Gm38114, Kcmf1, ENSMUSG00000107440, Pole4, Hk2, Gm45145, Aup1, Htra2, Pcgf1, Wbp1, Gm44287, Mob1a, Bola3, Dguok, Stambp, Ankrd53, 1700124L16Rik, Tex261, Nagk, Exoc6b, Emx1,
Tprkb, Nat8f1, Dusp11, 4930553P18Rik, Add2, Tgfa, Timcc, Pcyox1, C87436, ENSMUSG00000101655, Pcbp1, Mxd1, Snrnp27, Gmcl1, Gm44036, Aak1, 2610306M01Rik, Gfpt1, Prokr1, Isy1, Cnbp, ENSMUSG00000107798, H1f10, ENSMUSG00000106591, ENSMUSG00000108227,
Rab7, ENSMUSG00000108010, Eefsec, ENSMUSG00000107561, Ruvbl1, Mgll, ENSMUSG00000097730, Plxna1, Txnrd3, Klf15, Slc41a3, Nup210, Hdac11, Tmem43, Chchd4, Xpc, Lsm3, Slc6a6, ENSMUSG00000108574, Ccdc174, Gm44712, Prickle2, Gm15737, Lrig1, Kbtbd8,
ENSMUSG00000085413, Uba3, Frmd4b, ENSMUSG00000107558, Shq1, ENSMUSG00000084157, Ppp4r2, Crbn, Setmar, Arl8b, Ogg1, Gm15492, Tada3, Arpc4, Il17rc, Creld1, Brk1, Vhl, Irak2, Mkrn2, Raf1, ENSMUSG00000107994, Tmem40, Mbd4, Ift122,
Plxnd1, Rassf4, Zfp637, Zfp9, Ankrd26, Cacna1c, Il17ra, Tuba8, Slc6a13, M6pr, Rimklb, Foxj2, Gm26826, Pex5, C1ra, Grcc10, Rnu7, Spsb2, Tpi1, Cdca3, Usp5, Gpr162, Zfp384, ENSMUSG00000101191, Ntf3,
9330179D12Rik, Parp11, Nrip2, Gm15862, Fkbp4, Gm10069, Klrb1a, ENSMUSG00000107946, 2310001H17Rik, Gm47861, Gabarapl1, ENSMUSG00000097675, Ybx3, Smim10l1, Lrp6, Dusp16, Cdkn1b, Lockd, Emp1, Atf7ip, Gm44140, Ptpro, Strap, Gm44013, Abcc9,
C2cd5, Sox5, Bcat1, Etfrf1, Dnai7, Fgfr1op2, Ints13, Stk38l, Mrps35, Klhl42, Pthlh, Tmtc1, Ipo8, 2610017A05Rik, Caprin2, Resf1, Mir935, Cnot3, ENSMUSG00000085039, Leng1, Gm15929, Leng8, D030047H15Rik, Cdc42ep5, Rdh13,
Kmt5c, Tmem238, Rpl28, Shisa7, Isoc2a, Zfp628, Ssc5d, Zfp579, Zfp580, Epn1, Zfp444, Zfp583, Peg3, Usp29, ENSMUSG00000098657, Clcn4, Mir5620, Zfp551, Zfp329, Zfp110, Zbtb45, Trim28, Chmp2a, Ube2m, Mzf1,
Lig1, Zswim9, Selenow, Napa, Kptn, Ccdc9, Strn4, Fkrp, Prkd2, ENSMUSG00000108807, Dmwd, Dmpk, Six5, Opa3, Rtn2, Ercc1, Ppp1r13l, Polr1g, Ercc2, Mark4, Ppp1r37, Gemin7, Clasrp, Clptm1, Apoe,
Nectin2, Gm16174, Bcl3, Pvr, ENSMUSG00000090075, Zfp112, Zfp114, Gm44970, Rabac1, Zfp574, Zfp526, Dedd2, Erf, Pafah1b3, Tmem145, Bckdha, Exosc5, Egln2, Rab4b, Ltbp4, Shkbp1, Gm44924, Blvrb, Sertad3, Akt2,
Zfp607b, Zfp607a, Zfp974, Zfp850, Fbl, ENSMUSG00000109015, Eid2, Dll3, Timm50, Supt5, Rps16, ENSMUSG00000077711, Samd4b, Lrfn1, Pak4, Fbxo17, Gm44702, Fam98c, ENSMUSG00000099098, Catsperg1, Yif1b, Dpf1, Zfp27, Mir7668, Gm26920,
Zfp566, Zfp260, Capns1, Tbcb, Polr2i, Alkbh6, Lrfn3, Arhgap33, Proser3, Mir9769, Lin37, Kmt2b, Mir3569, Tmem147, Tmem147os, Lsr, Fam187b, Hpn, Scn1b, Wtip, Uba2, Gpi1, Lsm14a, ENSMUSG00000086184, ENSMUSG00000108732,
Gm44837, Pepd, Gm35611, Gpatch1, Nudt19, ENSMUSG00000097509, Ankrd27, Rgs9bp, Zfp507, E130304I02Rik, Zfp536, Uri1, Ccne1, 1600014C10Rik, ENSMUSG00000108332, Zfp619, Gm44573, Zfp715, Siglecg, Zfp175, Gm44818, Zfp719, 1700028J19Rik, 2410002F23Rik, Gm28496,
Shank1, Syt3, Vrk3, Zfp473, Atf5, ENSMUSG00000074141, Nup62, Akt1s1, Tbc1d17, Mir707, Gm15545, Prmt1, Irf3, Bcl2l12, Scaf1, Rras, Rpl13a, Gm45713, Flt3l, Trpm4, Ntf5, Gys1, Ruvbl2, Bax, Dhdh,
Nucb1, Plekha4, Hsd17b14, Bcat2, 0610005C13Rik, Gm45437, Sphk2, Rpl18, ENSMUSG00000003271, Grin2d, Emp3, Nomo1, Kcnj11, Saal1, Uevld, Zdhhc13, Prmt3, Nell1, Fancf, Nipa2, ENSMUSG00000087178, Nipa1, Atp10a, Chrna7, Gm44792,
Tm2d3, ENSMUSG00000068480, Pcsk6, Gm20684, ENSMUSG00000087834, Asb7, Lins1, Synm, Gm45102, 4833412C05Rik, Gm39027, Igf1r, Fam169b, ENSMUSG00000086628, Arrdc4, Gm44946, Nr2f2, Fam174b, ENSMUSG00000091890, Akap13, Klhl25, ENSMUSG00000052629, ENSMUSG00000059146, Det1, ENSMUSG00000108791,
Hapln3, Mfge8, Anpep, Gm21057, Cib1, Gdpgp1, Fes, Furin, Crtc3, Iqgap1, 2900076A07Rik, Whamm, Ramac, Btbd1, Hdgfl3, Sh3gl3, Gm45089, Adamtsl3, Efl1, Saxo2, ENSMUSG00000108861, Mesd, Gm49493, Fah, Tmem135,
Gm44995, Eed, E230029C05Rik, Ccdc89, Tenm4, Pak1, Myo7a, Capn5, Tsku, Lrrc32, Emsy, Wnt11, Uvrag, Gm45185, Xrra1, Spcs2, Rnf169, Pold3, Ppme1, C2cd3, Gm44545, P2ry2, Stard10, Arap1, ENSMUSG00000110239,
ENSMUSG00000110195, ENSMUSG00000073985, Folr1, Anapc15, Xntrpc, Rnf121, Xndc1, Stim1, Trim21, Trim68, Gm8667, Apbb1, Trim3, Arfip2, ENSMUSG00000089847, Gm45799, Dchs1, Mrpl17, Ppfibp2, Lmo1, Dennd2b, Akip1, Tmem9b, 4930431P19Rik, Dennd5a,
Ipo7, Zfp143, ENSMUSG00000073867, Swap70, Adm, Irag1, Ctr9, Zbed5-ps, Usp47, Rassf10, Bmal1, Copb1, Psma1, Gm18599, Calcb, ENSMUSG00000030664, 1110004F10Rik, ENSMUSG00000087621, Snord14a, Rps13, Gm44777, Pik3c2a, ENSMUSG00000108461, Gm45155, Coq7,
Thumpd1, Rexo5, Eri2, Uqcrc2, Gm45112, Mosmo, ENSMUSG00000097343, Polr3e, Slc68a2, Cdr2, Gga2, Ndufab1, Dctn5, Palb2, Tnrc6a, Slc5a11, Katnip, Gtf3c1, Xpo6, Nfatc2ip, Gm45141, Sh2b1, Eif3c, Nupr1, Sgf29,
2510046G10Rik, Sult1a1, Bola2, Slx1b, Coro1a, Ypel3, ENSMUSG00000055323, Taok2, Tmem219, Kctd13, Pagr1a, Pagr1b, Prrt2, Mylpf, Tbc1d10b, Zfp771, Prr14, Phkg2, Gm28198, Gm39090, Orai3, Prss53, Kat8, Fus, Zfp696,
Tgfb1i1, Rusf1, Rgs10, Tial1, Gm32816, Bag3, Gm45121, Plpp4, Gm23847, Plekha1, ENSMUSG00000086108, Htra1, Pstk, Acadsb, Ikzf5, Hmx3, Bub3, Gm15582, Fam53b, Abraxas2, Zranb1, ENSMUSG00000110282, ENSMUSG00000109635, D7Ertd443e, Dock1,
Ptpre, Gm6249, Mgmt, Ebf3, 9430038I01Rik, Glrx3, Ppp2r2d, Mapk1ip1, Gm16201, Echs1, Paox, Pgghg, Ifitm1, B4galnt4, Ptdss2, Rnh1, Slc25a22, Rplp2, Pnpla2, Gm45416, Ap2a2, Mob2, Dusp8, ENSMUSG00000109958, Krtap5-5,
Ctsd, H19, ENSMUSG00000098816, Kcnq1ot1, ENSMUSG00000099103, Gm44732, Nap1l4, Cars1, ENSMUSG00000086828, Nadsyn1, Dhcr7, Cttn, Gm14376, Fadd, Gm44930, Fgf3, Ccnd1, Mrgprf, Insr, Zfp358, ENSMUSG00000086805, Snapc2, Ctxn1, Timm44, Ccl25,
Elavl1, Cers4, Gm7461, Gm6410, ENSMUSG00000109566, Arglu1, Mir7654, Lig4, ENSMUSG00000109432, Ankrd10, Mir7238, Gm15347, Cul4a, Pcid2, Grtp1, ENSMUSG00000099338, Tfdp1, Tmem255b, Upf3a, Coprs, Fbxo25, Gm16350, Kbtbd11, Gm37844, Agpat5,
Gm10060, Atp7b, Alg11, Nek3, Vps36, Smim19, Slc20a2, Vdac3, Polb, Ikbkb, Ap3m2, ENSMUSG00000054822, Kat6a, Ank1, Gpat4, ENSMUSG00000103925, Golga7, Gm45412, Adam9, Tm2d2, Tacc1, Ddhd2, Gm17484, Lsm1, Bag4,
Pomk, Fnta, ENSMUSG00000110351, Zfp703, Erlin2, Plpbp, ENSMUSG00000091154, Gm45267, Rab11fip1, Eif4ebp1, Chrna6, Rnf122, Nrg1, Ppp2cb, Gtf2e2, ENSMUSG00000049476, Saraf, Eri1, Mfhas1, Gm16793, ENSMUSG00000104820, Lrp13, Lonrf1, Dlc1, Micu3,
Mir7666, Vps37a, Cnot7, Slc7a2, Mtus1, ENSMUSG00000110260, Tlr3, Gm45542, Lrp2bp, Ankrd37, Slc25a4, Acsl1, Casp3, Primpol, Cdkn2aip, Tenm3, Vegfc, Sap30, Galnt7, ENSMUSG00000110289, Galntl6, Gm15882, Mfap3l, ENSMUSG00000109930, Hpf1,
Nek1, Tmem192, Gm45242, Tma16, Sh2d4a, Csgalnact1, Ints10, Lpl, Zfp868, Zfp964, Lpar2, Cilp2, Ndufa13, Tssk6, Yjefn3, Gatad2a, Sugp1, Mau2, Borcs8, Rfxank, ENSMUSG00000079033, Upf1, Klhl26, Rex1bd, Ssbp4,
Mpv17l2, Pik3r2, ENSMUSG00000100691, Mast3, Arrdc2, Ccdc124, Use1, Tmem221, Slc27a1, Unc13a, Fcho1, Zfp882, Zfp617, Klf2, Eps15l1, Gm45779, Calr3, Cherp, Hmgxb4, Tom1, Gm45822, Slc10a7, Rbmxl1, Lsm6, Zfp827,
Otud4, Usp38, Elmod2, Scoc, Ndufb7, Dnajb1, Mir8111, Rfx1, C330011M18Rik, Dcaf15, Brme1, Cc2d1a, Mir27a, Mir24-2, Mir23a, G430095P16Rik, Nfix, Gadd45gip1, Calr, ENSMUSG00000087685, Gcdh, Prdx2, Rnaseh2a, Thsd8, Junb,
Trir, Tnpo2, Zfp791, ENSMUSG00000084895, 4921524J17Rik, 1700051O22Rik, Dnaja2, Itfg1, Phkb, Lonp2, N4bp1, ENSMUSG00000098434, Gm10637, Gm27016, Mir8110, Chd9, Rbl2, Crnde, Mmp2, Mt1, ENSMUSG00000110524, Nup93, Cpne2, Cx3cl1, Dok4,
Katnb1, Kifc3, Cfap20, Csnk2a2, Nae1, Ca7, Rrad, Gm33023, Ciao2b, ENSMUSG00000099465, B3gnt9, Tradd, Fbxl8, E2f4, Elmo3, Fhod1, Slc9a5, Tppp3, Edc4, Pskh1, Slc12a4, Nfatc3, Esrp2, 1810019D21Rik, Pla2g15,
Cdh3, Has3, Utp4, Derpc, Cog8, Nip7, Terf2, Mir7075, Nfat5, Txnl4b, Dhx38, Dhodh, Ist1, Atxn1l, Ap1g1, Zfp612, Cmtr2, St3gal2, Ddx19a, Clec18a, Pdpr, ENSMUSG00000084808, Rfwd3, Wdr59, Znrf1,
Bcar1, Gabarapl2, Adat1, Nudt7, Atmin, 1700030J22Rik, Gcsh, Cmip, Hsbp1, Dnaaf1, Hsdl1, Cotl1, Klhl36, Usp10, ENSMUSG00000092329, 1700016A09Rik, Mir7687, Gins2, ENSMUSG00000097773, ENSMUSG00000097702, Irf8, Mthfsd, Foxc2, Foxl1, ENSMUSG00000097097,
Zcchc14, Gm45833, Slc7a5, ENSMUSG00000074052, Mvd, Piezo1, Cdt1, Cbfa2t3, 2810013P06Rik, Rpl13, ENSMUSG00000064450, Chmp1a, Spata33, Vps9d1, Zfp276, Tcf25, Def8, Dbndd1, Drc4, Ccsap, Galnt2, Pgbd5, Egln1, Ntpcr, Map3k21,
Gm26759, Pard3, Gm32856, Kbtbd3, Aasdhppt, Cep126, Ccdc82, Maml2, Mtmr2, Cep57, Fam76b, Endod1, Mre11a, Ankrd49, Hephl1, Bkgd, Fbxl12os, Gm48069, Eif3g, Dnmt1, Icam1, Icam5, Mir1900, Gm47079, Raver1,
ENSMUSG00000086016, ENSMUSG00000111497, Pde4a, Kri1, Cdkn2d, Slc44a2, Gm39302, Spc24, Kank2, Dock6, Rab3d, Ccdc159, Tmem205, Epor, Anln, Dpy19l1, Gm47772, Herpud2, Gm29642, Eepd1, Zbtb44, ENSMUSG00000111673, Aplp2, Nfrkb, Arhgap32,
Fli1, St3gal4, 4930581F22Rik, Srpra, Foxred1, Rpusd4, Sir2l1, Gm25630, Hyls1, Pate2, Chek1, Ei24, Fez1, Slc37a2, Gm48081, Ccdc15, Msantd2, Esam, Zfp202, Ubash3b, Gm35835, Sc5d, Tbcel, Grik4, Pou2f3,
Trim29, C1qtnf5, Gm20444, Nlrx1, Vps11, Hyou1, ENSMUSG00000111088, Gm47204, Tmem25, Gm48702, Ttc36, Atp5mg, ENSMUSG00000111082, Mpzl2, Mpzl3, Gm48840, Cep164, Bace1, Mir7087, Sidt2, Pafah1b2, Sik3, Bud13, 4931429L15Rik, ENSMUSG00000111236,
Cadm1, Gm5617, Rbm7, Ttc12, Pts, Gm47077, Fdxacb1, Cfap68, Ppp2r1b, 2010007H06Rik, Pou2af3, Arhgap20, Arhgap20os, Ddx10, Elmod1, Gldn, Dmxl2, Idh3a, Dnaja4, Skic8, Psma4, AY074887, Ube2q2, Fbxo22, Tmem266,
Isl2, Gm17226, Rcn2, Sin3a, Scamp5, Cox5a, Csk, Hcn4, Arih1, Uaca, ENSMUSG00000052143, ENSMUSG00000111033, Paqr5, Anp32a, Pias1, Skor1, Map2k5, 2300009A05Rik, Gm16759, Aagab, Iqch, Gm36033, Smad6, Lctl, Snapc5,
Map2k1, Rab11a, Dennd4a, Dpp8, Igdcc4, Parp16, Pdcd7, Kbtbd13, Spg21, Pif1, Rbpms2, Oaz2, Zfp609, Ppib, Dapk2, Aph1b, Aph1c, Gm17098, Rps27l, Lactb, Ice2, Anxa2, Mir3109, Fam81a, Mindy2,
Adam10, Tcf12, Prtg, Wdr72, Arpp19, Leo1, Sack1b, Gclc, Elovl5, Ddx43, ENSMUSG00000090724, Mto1, Gm17324, Eef1a1, Gm47430, ENSMUSG00000111363, ENSMUSG00000092581, Myo6, D430036J16Rik, Irak1bp1, Hmgn3, Gm29054, ENSMUSG00000056031, Dop1a, Rwdd2a,
Pgm3, Me1, A330041J22Rik, Cyb5r4, Tmed3, Adamts7, Plod2, B430319G15Rik, Gm5370, Trpc1, Atr, 1700065D16Rik, Gk5, Atp1b3, Slc25a36, ENSMUSG00000101452, E330023G01Rik, Faim, Mras, Armc8, Nck1, Gm7364, Ryk, Cdv3, Uba5,
Acad11, Dnajc13, Gm37563, Aste1, Nek11, Poc1a, Acy1, Abhd14b, Rbm15b, Manf, ENSMUSG00000090207, Dock3, ENSMUSG00000092963, Mapkapk3, Cacna2d2, Tmem115, Rassf1, ENSMUSG00000102300, Hyal2, Gm9917, Gnai2, Slc38a3, Rbm5, Rbm6, Inka1,
Rhoa, Tcta, Klhdc8b, Ccdc71, Usp19, Qrich1, Arih2, Slc25a20, Prkar2a, Celsr3, Slc26a6, Trex1, Plxnb1, Nme6, ENSMUSG00000070282, Cdc25a, Cspg5, Scap, Nbeal2, Myl3, Lrrfip2, Dclk3, Ubp1, Glb1, Tmppe,
Cmtm7, ENSMUSG00000111398, Tgfbr2, D730003K21Rik, Cmc1, Gm17399, Golga4, Dlec1, Acaa1a, Xylb, Slc25a38, Rpsa, Myrip, Eif1b, D830035M03Rik, Vipr1, Lyzl4, Sec22c, Nktr, Snrk, Gm47121, Ano10, Tmem158, Limd1, Sacm1l,
Lztfl1, Fyco1, 2010315B03Rik, Shroom4, Syp, Plp2, Tfe3, Gripap1, Kcnd1, Otud5, Pim2, Hdac6, Wdr13, B630019K06Rik, Srpx, Rpgr, Mid1ip1, Gm14493, 5730405O15Rik, Ddx3x, Usp11, Araf, Syn1, Klhl13, Gm14523,
Wdr44, Pgrmc1, Ube2a, Nkrf, Sowahd, Ndufa1, Rnf113a1, Zbtb33, Tmem255a, Cul4b, C1galt1c1, Stag2, Gm37564, Smarca1, Ocrl, Zdhhc9, Rab33a, Stk26, Rap2c, Mbnl3, Gpc4, Gpc3, Phf6, Hprt1, Mir351,
Mir503hg, ENSMUSG00000087365, Slc9a6, Htatsf1, Mcf2, Fmr1, ENSMUSG00000098736, Tmem185a, Cd99l2, Zfp185, F8a, Slc6a8, Bcap31, Abcd1, Hcfc1, Mecp2, Mir7091, Dnase1l1, Tafazzin, Plxna3, Ikbkg, Fam3a, Gab3, Mpp1, F8,
Fundc2, Pls3, Tmem47, Nr0b1, Zfx, Eif2s3x, Klhl15, Fam90a1b, Apoo, Maged1, Gspt2, Spin4, Arhgef9, Msn, Ar, Yipf6, Med12, Nono, Hdac8, Jpx, ENSMUSG00000099189, Ftx, Nexmif, 5530601H04Rik, Atp7a,
Pgk1, Taf9b, Brwd3, 2810403D21Rik, Cldn34c1, Diaph2, Pcdh19, Sytl4, Cstf2, Drp2, Armcx6, Armcx3, Zmat1, Tceal9, Slc25a53, Fam199x, Rbm41, Mid2, Nxt2, Ammecr1, Alg13, Tro, Fgd1, Fam120c, A230072E10Rik,
Iqsec2, Kdm5c, Shroom2, Mageh1, 9530051G07Rik, Klf8, Ubqln2, Mbtps2, Rps6ka3, Eif1ax, Bclaf3, Sh3kbp1, Pdha1, Adgrg2, Cdkl5, Rai2, Reps2, Syap1, Ap1s2, Zrsr2, Piga, Fancb, Mospd2, Tceanc, Tmsb4x,
Prps2, Msl3, Hccs, Gm15246, ENSMUSG00000079806
